# PMC4060771-170289.f1.pdf-393-DMRT2 DMRT2

Organism: Homo sapiens
Source: Enrichr library Rummagene transcription factors
Set type: gene sets mined from supplementary tables of open-access papers
Resource: https://rummagene.com/

Genes (48):
ADAMTS5, ADIPOQ, AMOTL1, ANKRD29, ARMCX2, ARSB, AVEN, BFSP1, CD226, CDH13, CLCN4, CSTA, EFCAB7, ELAC1, ENPEP, ERI1, FAM13C, FLRT2, GABRB2, GCFC2, IFT81, JAZF1, KLHL4, L2HGDH, LETM2,
LRCH2, NCAM2, NEGR1, NEK11, NIPAL3, NLGN4X, NLGN4Y, PEG10, POPDC2, PRR16, SCRN3, SEMA7A, SLC16A2, SNTB2, SSX2IP, STK33, SV2B, TIAM1, TMEM217, TMEM217B, TMEM237, USE1, ZMYM1

Study: PMC4060771
